positive regulation of spindle assembly
Homo sapiens, Gene Ontology annotations

Any process that activates or increases the frequency, rate or extent of spindle assembly.

Identifier: GO:1905832
Synonyms: positive regulation of bipolar spindle biosynthesis; positive regulation of bipolar spindle formation; positive regulation of spindle biosynthesis; positive regulation of spindle formation; up regulation of bipolar spindle biosynthesis; up regulation of bipolar spindle formation
Parent terms: is a positive regulation of cytoskeleton organization; is a positive regulation of cell cycle process; is a regulation of spindle assembly; is a positive regulation of organelle assembly
Regulates: positively regulates spindle assembly
Aspect: biological process
Evidence codes: IEA electronic annotation; IMP mutant phenotype; NAS non-traceable author statement

Genes annotated directly (8):
- MAPK15 (mitogen-activated protein kinase 15): involved in, IEA
- SPAG5 (sperm associated antigen 5): involved in, IMP PMID:27462074
- STIL (STIL centriolar assembly protein): involved in, NAS PMID:17576815
- DYNC1H1 (dynein cytoplasmic 1 heavy chain 1): involved in, IMP PMID:27462074
- NUMA1 (nuclear mitotic apparatus protein 1): involved in, IMP PMID:27462074
- SASS6 (SAS-6 centriolar assembly protein): involved in, NAS PMID:17576815
- GPSM2 (G protein signaling modulator 2): involved in, IMP PMID:11781568
- CPAP (centrosome assembly and centriole elongation protein): involved in, NAS PMID:17576815

Complexes and other annotated entities (1):
- CPAP-STIL complex: involved in, NAS PMID:17576815
